rgr (regular)
Drosophila melanogaster, TFLink, small- and large-scale evidence

Targets (19):
Gapdh2 anne ATPsynbeta CG5611 Hex-A Reg-5 mRpL23 CG5946 CG11597 CG11076 RpL10Ab CG11597-RA RpL22 sgg Asator larp Mtl nrv1 RpS3A
